Organism: Homo sapiens
Source: Enrichr library PFOCR Pathways 2023
Set type: genes read from a pathway figure of a published paper
Resource: https://pfocr.wikipathways.org/

Genes (9):
CUL3, GPX2, HMOX1, IDH1, KEAP1, ME1, PGD, SRXN1, TXNRD1

Gene list: PMC7533893 F2
Study: PMC7533893
